# Schwartz-Jampel Syndrome

Organism: Homo sapiens
Source: Enrichr library DisGeNET
Set type: genes associated with a disease
Resource: https://www.disgenet.org

Genes (40):
NFKB1, HLA-C, CYP2B6, RBM45, SOST, ADAMTSL2, COL9A1, EGFR, FLNA, IL4, HLA-B, DLL3, VEGFA, BCL2, HSPG2, TRPV4, MARCHF1, FASLG, GLB1, CYP2C9, WASF1, TRAF3IP2, HLA-A, TRAPPC2, COL11A1,
IL13, GZMB, HLA-DRB1, KDR, HLA-DQB1, IKZF1, GNLY, MIR146A, ACHE, ATN1, FLT1, ABCG2, SETX, TLR3, COL2A1
